# LFY (floral meristem identity control protein LEAFY (LFY))

Organism: Arabidopsis thaliana
Source: GTRD 18.06
Method: at least one ChIP-seq meta-cluster of the factor in the promoter, -1000 to +100 bp from the transcription start site

Bound genes (1707):
A/N-InvC, AAE5, AAR3, ABCA1, ABCB12, ABCB25, ABCG3, ABCI9, ACA7, ACLA-1, ACR12, ACX3, ADC2, ADR1-L1, AFB3, AGD15, AGD4, AGL62, AGL90, AGP21, AGP23, AHP3, AIG2L, AK-HSDH II, AK3,
AKN2, AKR4C11, ALD1, ALDH3I1, ALPHA-VPE, ANAC087, ANK6, AOAT2, AP19, APC10, APE1, APG5, APRR8, APS2, AR791, ARABIDILLO-2, ARASP, ARLA1C, ARP5, ARPC3, ASP4, AT1G01100, AT1G01150, AT1G01270, AT1G02960,
AT1G03210, AT1G03290, AT1G03502, AT1G03506, AT1G03620, AT1G03940, AT1G04007, AT1G04013, AT1G04047, AT1G04105, AT1G04193, AT1G04197, AT1G04200, AT1G04237, AT1G04313, AT1G04323, AT1G04430, AT1G04763, AT1G04783, AT1G04793, AT1G04873, AT1G04937, AT1G05150, AT1G05205, AT1G05207,
AT1G05210, AT1G05257, AT1G05313, AT1G05835, AT1G05963, AT1G06002, AT1G06033, AT1G06060, AT1G06163, AT1G06293, AT1G06377, AT1G06420, AT1G06453, AT1G06603, AT1G06857, AT1G07117, AT1G07293, AT1G07347, AT1G07383, AT1G07437, AT1G07487, AT1G07637, AT1G07650, AT1G07663, AT1G07733,
AT1G07783, AT1G07927, AT1G07990, AT1G08093, AT1G08160, AT1G08317, AT1G08390, AT1G08493, AT1G08647, AT1G08760, AT1G08803, AT1G08900, AT1G08927, AT1G08953, AT1G08963, AT1G09133, AT1G09137, AT1G09253, AT1G09273, AT1G09283, AT1G09310, AT1G09353, AT1G09427, AT1G09440, AT1G09520,
AT1G09753, AT1G09783, AT1G10300, AT1G10586, AT1G10720, AT1G11170, AT1G11240, AT1G11770, AT1G11780, AT1G12100, AT1G12250, AT1G12440, AT1G12450, AT1G12790, AT1G13040, AT1G13390, AT1G14048, AT1G14270, AT1G14345, AT1G15120, AT1G15160, AT1G15825, AT1G15830, AT1G16040, AT1G16445,
AT1G16740, AT1G16850, AT1G16916, AT1G17130, AT1G17200, AT1G17830, AT1G18090, AT1G18740, AT1G19000, AT1G19397, AT1G20480, AT1G20640, AT1G21200, AT1G21340, AT1G22290, AT1G22320, AT1G22750, AT1G22970, AT1G23160, AT1G23200, AT1G23240, AT1G23250, AT1G23460, AT1G23560, AT1G23770,
AT1G23880, AT1G24130, AT1G25240, AT1G26250, AT1G26300, AT1G26650, AT1G26890, AT1G27160, AT1G27180, AT1G27190, AT1G27410, AT1G27530, AT1G27535, AT1G27930, AT1G28005, AT1G28180, AT1G28350, AT1G28395, AT1G29160, AT1G29200, AT1G29210, AT1G29730, AT1G30090, AT1G30282, AT1G30755,
AT1G30814, AT1G31370, AT1G31550, AT1G31835, AT1G31840, AT1G32650, AT1G33265, AT1G33890, AT1G34418, AT1G34500, AT1G35035, AT1G35040, AT1G36060, AT1G36320, AT1G43020, AT1G43040, AT1G44990, AT1G45000, AT1G45160, AT1G45163, AT1G45180, AT1G47310, AT1G47380, AT1G47730, AT1G47786,
AT1G47900, AT1G47970, AT1G48315, AT1G48325, AT1G48360, AT1G48450, AT1G48460, AT1G48540, AT1G49110, AT1G49475, AT1G49940, AT1G49980, AT1G50040, AT1G50880, AT1G50930, AT1G50970, AT1G51055, AT1G51400, AT1G51530, AT1G51910, AT1G52120, AT1G52220, AT1G53625, AT1G53633, AT1G54217,
AT1G54790, AT1G55525, AT1G55673, AT1G55675, AT1G55803, AT1G55805, AT1G55840, AT1G55880, AT1G55890, AT1G55917, AT1G56100, AT1G56233, AT1G56553, AT1G58390, AT1G59780, AT1G60400, AT1G60750, AT1G61190, AT1G61688, AT1G61700, AT1G61760, AT1G62010, AT1G62190, AT1G63240, AT1G63290,
AT1G64107, AT1G64130, AT1G64360, AT1G64510, AT1G64880, AT1G65000, AT1G65010, AT1G65050, AT1G65220, AT1G65950, AT1G66060, AT1G66220, AT1G66420, AT1G66430, AT1G67060, AT1G67235, AT1G67280, AT1G67650, AT1G67660, AT1G68230, AT1G68400, AT1G68570, AT1G68730, AT1G68780, AT1G68920,
AT1G69070, AT1G69460, AT1G69470, AT1G69523, AT1G70050, AT1G70175, AT1G70335, AT1G70680, AT1G71250, AT1G72240, AT1G72390, AT1G72700, AT1G73340, AT1G73610, AT1G74150, AT1G74240, AT1G74270, AT1G74320, AT1G74360, AT1G74390, AT1G74410, AT1G74640, AT1G75300, AT1G75530, AT1G75760,
AT1G75770, AT1G75890, AT1G76170, AT1G76210, AT1G76460, AT1G76780, AT1G77420, AT1G77600, AT1G78210, AT1G78450, AT1G78750, AT1G78930, AT1G79290, AT1G79300, AT1G79630, AT1G79720, AT2G01010, AT2G01023, AT2G01820, AT2G01900, AT2G02060, AT2G02600, AT2G03610, AT2G03660, AT2G04050,
AT2G04230, AT2G04235, AT2G04265, AT2G04785, AT2G05140, AT2G05155, AT2G05255, AT2G05355, AT2G05360, AT2G05365, AT2G05395, AT2G05410, AT2G05695, AT2G06115, AT2G06225, AT2G06595, AT2G06695, AT2G06905, AT2G07042, AT2G07165, AT2G07170, AT2G07613, AT2G07617, AT2G07623, AT2G07626,
AT2G07627, AT2G07629, AT2G07632, AT2G07633, AT2G07637, AT2G07640, AT2G07642, AT2G07646, AT2G07661, AT2G07662, AT2G07665, AT2G07673, AT2G07674, AT2G07676, AT2G07678, AT2G07687, AT2G07692, AT2G07695, AT2G07698, AT2G07713, AT2G07714, AT2G07719, AT2G07722, AT2G07724, AT2G07725,
AT2G07732, AT2G07738, AT2G07741, AT2G07745, AT2G07746, AT2G07748, AT2G07752, AT2G07753, AT2G07754, AT2G07755, AT2G07758, AT2G07759, AT2G07763, AT2G07764, AT2G07768, AT2G07775, AT2G07787, AT2G07792, AT2G07795, AT2G07798, AT2G07806, AT2G07825, AT2G07827, AT2G07830, AT2G07981,
AT2G08110, AT2G08120, AT2G08230, AT2G08340, AT2G08400, AT2G08570, AT2G08620, AT2G08665, AT2G08870, AT2G08986, AT2G09160, AT2G09195, AT2G09335, AT2G09440, AT2G09445, AT2G09450, AT2G09620, AT2G09625, AT2G09635, AT2G09735, AT2G09755, AT2G09945, AT2G11215, AT2G11225, AT2G11851,
AT2G13630, AT2G13960, AT2G14265, AT2G14760, AT2G15010, AT2G15220, AT2G15695, AT2G16030, AT2G16040, AT2G16460, AT2G16586, AT2G16940, AT2G17070, AT2G18090, AT2G18690, AT2G18720, AT2G18969, AT2G19220, AT2G19270, AT2G19280, AT2G19310, AT2G19320, AT2G19700, AT2G19710, AT2G19850,
AT2G19930, AT2G19940, AT2G20250, AT2G20619, AT2G20710, AT2G21030, AT2G21040, AT2G21090, AT2G21290, AT2G22580, AT2G22930, AT2G22955, AT2G23210, AT2G23680, AT2G23950, AT2G24020, AT2G24205, AT2G24310, AT2G24460, AT2G24696, AT2G24780, AT2G24830, AT2G25280, AT2G27140, AT2G27180,
AT2G27285, AT2G27290, AT2G27313, AT2G28090, AT2G28490, AT2G29000, AT2G29600, AT2G29880, AT2G29995, AT2G30310, AT2G30530, AT2G30740, AT2G31005, AT2G31010, AT2G31370, AT2G31410, AT2G31902, AT2G32470, AT2G33010, AT2G33180, AT2G33845, AT2G33847, AT2G34200, AT2G34320, AT2G34580,
AT2G34610, AT2G36510, AT2G36520, AT2G36720, AT2G37130, AT2G37230, AT2G37362, AT2G37370, AT2G37435, AT2G37960, AT2G38100, AT2G38370, AT2G38410, AT2G38420, AT2G38646, AT2G38970, AT2G39160, AT2G39640, AT2G39710, AT2G39795, AT2G40580, AT2G40600, AT2G41020, AT2G41150, AT2G41417,
AT2G41451, AT2G41705, AT2G42060, AT2G42710, AT2G42750, AT2G42940, AT2G43030, AT2G43120, AT2G43500, AT2G43860, AT2G44175, AT2G44730, AT2G46200, AT2G46220, AT2G46572, AT2G46765, AT2G46930, AT2G47390, AT2G47410, AT3G01135, AT3G01210, AT3G01270, AT3G01323, AT3G01490, AT3G02030,
AT3G02080, AT3G02125, AT3G02270, AT3G02685, AT3G02750, AT3G02810, AT3G02820, AT3G02855, AT3G03010, AT3G03030, AT3G03045, AT3G03095, AT3G03105, AT3G03355, AT3G03365, AT3G03385, AT3G03405, AT3G03475, AT3G03535, AT3G03610, AT3G03615, AT3G03680, AT3G03755, AT3G03775, AT3G03990,
AT3G04055, AT3G04180, AT3G04515, AT3G04555, AT3G04815, AT3G05165, AT3G05385, AT3G05510, AT3G05525, AT3G05585, AT3G05975, AT3G06210, AT3G06325, AT3G06355, AT3G06835, AT3G07150, AT3G07500, AT3G07760, AT3G07765, AT3G07785, AT3G07835, AT3G08065, AT3G08155, AT3G08205, AT3G08215,
AT3G08425, AT3G08650, AT3G08655, AT3G08795, AT3G09540, AT3G10590, AT3G10630, AT3G10720, AT3G11160, AT3G11620, AT3G11770, AT3G11773, AT3G11930, AT3G12590, AT3G13280, AT3G13930, AT3G14075, AT3G14981, AT3G15260, AT3G15635, AT3G15760, AT3G16190, AT3G16565, AT3G16580, AT3G16650,
AT3G17030, AT3G17140, AT3G17250, AT3G17710, AT3G18060, AT3G18670, AT3G18680, AT3G18790, AT3G18860, AT3G19002, AT3G19230, AT3G19740, AT3G20180, AT3G20350, AT3G20362, AT3G20370, AT3G20920, AT3G20930, AT3G21330, AT3G21400, AT3G21940, AT3G23080, AT3G23260, AT3G23390, AT3G23450,
AT3G23620, AT3G24240, AT3G24780, AT3G25550, AT3G26340, AT3G26445, AT3G26550, AT3G26580, AT3G27140, AT3G27835, AT3G29010, AT3G29050, AT3G29340, AT3G29794, AT3G41761, AT3G41762, AT3G41768, AT3G41979, AT3G42160, AT3G42870, AT3G43590, AT3G44280, AT3G44380, AT3G44440, AT3G44690,
AT3G44740, AT3G45090, AT3G45093, AT3G45440, AT3G45851, AT3G46050, AT3G46410, AT3G46810, AT3G46880, AT3G47070, AT3G47080, AT3G47580, AT3G48120, AT3G48860, AT3G49160, AT3G49210, AT3G49420, AT3G49550, AT3G49551, AT3G49560, AT3G50560, AT3G50685, AT3G50910, AT3G51290, AT3G51450,
AT3G51700, AT3G51710, AT3G51720, AT3G51730, AT3G52120, AT3G53140, AT3G53380, AT3G53390, AT3G53550, AT3G54120, AT3G54510, AT3G54680, AT3G54740, AT3G54760, AT3G55160, AT3G55513, AT3G55550, AT3G55570, AT3G55680, AT3G55780, AT3G56310, AT3G56460, AT3G56470, AT3G56520, AT3G57157,
AT3G57480, AT3G57580, AT3G57680, AT3G57730, AT3G57740, AT3G57750, AT3G57780, AT3G59170, AT3G59415, AT3G59490, AT3G59510, AT3G59620, AT3G59660, AT3G59670, AT3G59910, AT3G60050, AT3G60060, AT3G60286, AT3G60480, AT3G60490, AT3G61560, AT3G61755, AT3G61840, AT3G61930, AT3G62240,
AT3G62500, AT3G63090, AT3G63093, AT3G63290, AT3G63460, AT4G00780, AT4G01023, AT4G01400, AT4G01410, AT4G01895, AT4G02170, AT4G03113, AT4G03156, AT4G03157, AT4G03160, AT4G03285, AT4G03290, AT4G03450, AT4G03575, AT4G03580, AT4G03635, AT4G03930, AT4G03935, AT4G04005, AT4G04225,
AT4G04505, AT4G04675, AT4G04975, AT4G05730, AT4G06395, AT4G06410, AT4G06695, AT4G06875, AT4G07045, AT4G07280, AT4G07305, AT4G07380, AT4G07405, AT4G07775, AT4G08235, AT4G08525, AT4G08615, AT4G08760, AT4G09640, AT4G09649, AT4G09695, AT4G09885, AT4G09965, AT4G09970, AT4G09975,
AT4G10080, AT4G10925, AT4G11355, AT4G11860, AT4G12170, AT4G12190, AT4G12210, AT4G12382, AT4G13100, AT4G13572, AT4G13965, AT4G14060, AT4G14225, AT4G14305, AT4G14320, AT4G14330, AT4G15955, AT4G16030, AT4G16146, AT4G16150, AT4G16680, AT4G16745, AT4G16810, AT4G16983, AT4G17010,
AT4G17200, AT4G17280, AT4G17410, AT4G17590, AT4G17780, AT4G18090, AT4G18740, AT4G19006, AT4G19050, AT4G19480, AT4G19770, AT4G20680, AT4G21063, AT4G21065, AT4G21745, AT4G21902, AT4G22350, AT4G22360, AT4G22660, AT4G22666, AT4G22760, AT4G23515, AT4G23880, AT4G23882, AT4G24100,
AT4G24440, AT4G26130, AT4G26370, AT4G26375, AT4G26860, AT4G26870, AT4G27610, AT4G27870, AT4G28200, AT4G28420, AT4G28755, AT4G29770, AT4G30780, AT4G31020, AT4G31060, AT4G31398, AT4G31510, AT4G31650, AT4G31660, AT4G32860, AT4G32870, AT4G32900, AT4G32960, AT4G32970, AT4G33145,
AT4G33420, AT4G33810, AT4G34555, AT4G34880, AT4G34950, AT4G35680, AT4G35720, AT4G35870, AT4G35880, AT4G36390, AT4G36440, AT4G36515, AT4G36648, AT4G37020, AT4G37280, AT4G37520, AT4G37530, AT4G37560, AT4G37895, AT4G38140, AT4G38370, AT4G38520, AT4G38710, AT4G39420, AT4G39520,
AT4G39930, AT59, AT5G00815, AT5G01265, AT5G01430, AT5G01440, AT5G01545, AT5G01610, AT5G01655, AT5G01880, AT5G02000, AT5G02080, AT5G02850, AT5G02955, AT5G02980, AT5G03000, AT5G03025, AT5G03045, AT5G03255, AT5G03615, AT5G03900, AT5G04090, AT5G04225, AT5G04355, AT5G04585,
AT5G04610, AT5G04745, AT5G04750, AT5G04825, AT5G04885, AT5G05395, AT5G05420, AT5G05435, AT5G05485, AT5G05725, AT5G05805, AT5G06095, AT5G06610, AT5G06995, AT5G07322, AT5G07810, AT5G07850, AT5G07885, AT5G07895, AT5G08075, AT5G08415, AT5G08855, AT5G09315, AT5G09500, AT5G09975,
AT5G09976, AT5G10070, AT5G10150, AT5G10160, AT5G10340, AT5G10770, AT5G10800, AT5G10946, AT5G10980, AT5G11240, AT5G11400, AT5G11650, AT5G13210, AT5G13240, AT5G13310, AT5G14105, AT5G14260, AT5G15060, AT5G15070, AT5G17160, AT5G18200, AT5G18245, AT5G18255, AT5G18340, AT5G18390,
AT5G18400, AT5G18403, AT5G18404, AT5G18550, AT5G18650, AT5G18705, AT5G18850, AT5G19030, AT5G19315, AT5G19430, AT5G21070, AT5G22040, AT5G22050, AT5G22280, AT5G22440, AT5G23950, AT5G24100, AT5G24879, AT5G24880, AT5G25280, AT5G25600, AT5G25625, AT5G25630, AT5G25770, AT5G26280,
AT5G26630, AT5G26670, AT5G26840, AT5G26955, AT5G26960, AT5G26970, AT5G35230, AT5G35732, AT5G37010, AT5G37070, AT5G37250, AT5G37440, AT5G37793, AT5G38130, AT5G38400, AT5G38500, AT5G38680, AT5G38747, AT5G39330, AT5G39715, AT5G39940, AT5G40300, AT5G40570, AT5G40750, AT5G40910,
AT5G41020, AT5G41025, AT5G41030, AT5G41060, AT5G41840, AT5G41860, AT5G42350, AT5G44720, AT5G44920, AT5G44973, AT5G44980, AT5G45113, AT5G45190, AT5G45310, AT5G45472, AT5G46115, AT5G46960, AT5G47210, AT5G47400, AT5G50995, AT5G51360, AT5G51910, AT5G51970, AT5G52530, AT5G52810,
AT5G52840, AT5G53635, AT5G53637, AT5G53670, AT5G53920, AT5G53960, AT5G55131, AT5G55135, AT5G55520, AT5G55530, AT5G56310, AT5G56610, AT5G56890, AT5G57650, AT5G57655, AT5G57885, AT5G58340, AT5G58570, AT5G58575, AT5G58640, AT5G58930, AT5G59490, AT5G59500, AT5G59613, AT5G59616,
AT5G60320, AT5G60335, AT5G60470, AT5G60963, AT5G60990, AT5G61050, AT5G61140, AT5G61360, AT5G61670, AT5G62750, AT5G63170, AT5G63460, AT5G63940, AT5G64650, AT5G64690, AT5G66568, AT5G66675, AT5G66720, AT5G67340, ATA27, ATAN11, ATCG00100, ATCHX8, ATDOF4.2, ATG18B,
ATGRIP, ATGSTF13, ATHSRP54A, ATL4, ATL5, ATLP-1, ATMG00010, ATMG00150, ATMG00260, ATMG00280, ATMG00710, ATMG00940, ATMG01160, ATMG01200, ATMG01210, ATMG01220, AtMYB103, ATN, AtNug2, ATS2, ATSAC1, ATSYTF, ATU2AF65A, AUG2, AZG1,
BBX10, BCA5, BCS1, BEH2, BEN1, BET10, BGAL16, BGAL17, BGLU1, BGLU15, BGLU44, BGLU7, BHLH100, bHLH11, BIP3, BLOS1, BLT, BPG2, BRG1, BRL3, BSK2, BSK7, BXL2, BZIP24, CA1,
CAB2, CAB3, CAD5, CAS1, CASP2, CAX7, CBF1, CBL, CBL5, CBSX3, ccmFN1, CCoAOMT1, CDC48C, CDKB1;2, CESA4, CHR18, CHX18, CIPK23, CLE40, CLE42, CML30, CNGC16, CNGC17, CNX5, COL3,
COV1, cox2, CPK22, CPN20, CRCK1, CRF8, CRK, CRK15, CRK3, CRL2, CRT1, CRY3, CSLC04, CSP41A, CW9, cwINV6, CXE20, CYCP2;1, CYP702A8, CYP704B1, CYP705A21, CYP706A2, CYP707A1, CYP71A12, CYP71B38,
CYP724A1, CYP81D6, CYP81K1, CYP89A3, CYP96A11, D2HGDH, DAA1, DAR5, DAU2, DAZ2, DCI1, DCL1, DD11, DEG11, DEG2, DEX1, DG1, DGK6, DHAR2, DHNAT1, DREB1A, DRM2, DYW1, EDA24, EDA30,
EDA8, EEL, EIF3A, EIF3G1, EIF4A1, emb1381, emb1441, EMB2247, EMB2423, EMB2757, EMB2761, EMB2788, EMB975, ENODL10, ENODL8, ENSRNA049451242, ENSRNA049492367, ENSRNA049492370, ENSRNA049492373, ENSRNA049492389, ENSRNA049492399, ENSRNA049492412, ENSRNA049492442, ENSRNA049492583, ENSRNA049492624,
ENSRNA049492651, ENSRNA049492660, ENSRNA049492672, ENSRNA049492681, ENSRNA049492689, ENSRNA049492739, ENSRNA049492767, ENSRNA049493493, ENSRNA049493522, ENSRNA049493850, ENSRNA049493852, ENSRNA049494021, ENSRNA049494139, ENSRNA049494172, ENSRNA049494182, ENSRNA049494228, ENSRNA049494286, ENSRNA049494421, ENSRNA049494437, ENSRNA049494438, ENSRNA049494511, ENSRNA049494515, ENSRNA049494572, ENSRNA049494614, ENSRNA049495577,
ENSRNA049495689, ENSRNA049495696, ENSRNA049495699, ENSRNA049495703, ENSRNA049495710, ENSRNA049757531, ENSRNA049757589, ENSRNA049757666, ENSRNA049757764, ENSRNA049757798, ENSRNA049757808, ENSRNA049757840, ENSRNA049757865, ENSRNA049757938, ENSRNA049757940, ENSRNA049757945, ENSRNA049757966, ENSRNA049757973, ENSRNA049757987, ENSRNA049758025, ENSRNA049758080, ENSRNA049758143, ENSRNA049758193, ENT1, ER,
ERF1, ETG1, EXO70B1, EXPA11, FAS1, FBA2, FBP7, FER1, FER3, FIB4, FKBP13, FMN/FHY, FPS2, FRO5, FSD3, FUS9, FVE, GAD2, GATA4, GB2, GC5, GCP2, GDI2, GDU3, GDU5,
GGT2, GH9B1, GH9B5, GIF2, GIS, GLA1, GLCAK, GLP4, GLT1, GolS10, GolS4, GolS7, GRP14, GRP23, GS2, GSTU26, GTG1, GUN4, GUT1, HA7, Haspin, HBT, HD1, HDA3, HEC3,
HEMA1, HEN4, HEXO1, HINT3, HK2, HLS1, HMGB6, Hrd1B, HSFB2A, HSP101, Hsp70b, HTA10, HUB2, I-2, IAA14, IAGLU, IDH2, IPT2, IQD12, IQD18, IQD24, IVD, JAZ5, KCS9, KEA6,
KUP10, LACS7, LAP1, LAP5, LBD19, LBD42, LCR44, LEC1, LECRKA4.1, LGT9, LIL3:1, LLG2, LOX3, LPAT5, LpxB, LrgB, LSM1B, LSM3A, LTO1, LURE1.4, MAB1, MAC5B, MAF3, MAKR6, MAP70-5,
MBD10, MBD3, MBD8, MC7, MDA1, MEE27, MEF8S, MES17, Mfl1, MGD2, MIR166g, MIR169m, MIR169n, MIR172b, MIR2112, MIR395c, MIR447c, MIR5012, MIR5021, MIR5633, MIR5642a, MIR5642b, MIR5645f, MIR5663, MIR827,
MIR835, MIR839, MIR841a, MKK2, ML1, MOL1, MOT2, MPS1, MRB1, MSH5, MSL6, MSRB7, MT2A, MVD1, MYB1, MYB115, MYB119, MYB65, MYB7, MYBL2, NAC038, NAC073, NAC099, NAC13, nad6,
NAP57, NAT8, NDA2, NDB1, NET1A, NF-YC10, NFS1, NGA3, NIK3, NP2, NPG1, NPQ4, NPY4, NRPB10, NRPB8A, NRPB8B, NS1, NTRB, NUA, NUDT16, NVL, OBE1, OHP2, OPT2, OSB3,
OTP85, OVA1, OVA5, p24delta5, PAB1, PANC, PAP27, PAR2, PAT2, pBRP2, PBS2, PCN, PCNA2, PDCB1, pEARLI4, PEN3, PER4, PERK5, PEX7, PGK1, PHT3;2, PHYA, PIE1, PIF4, PIRL1,
PLA2-BETA, PLC1, PLDALPHA1, PLL1, PLMT, PLP1, PME44, PnsL1, POL, PPa3, PPDK, PRK4, PRMT1A, PRMT3, PROPEP4, PROPEP5, PRR1, PSAE-2, PSBO1, PTAC17, PTAC5, PTR6, PUB15, PUM1, PYL3,
QQS, RAB18, RAB8C, RABA1d, RABA2b, RABA6a, RABG3d, RABH1a, RAD50, RANBP1, RBCS2B, RBL, RBL12, RBL7, RBOHB, RCI2A, RCY1, RD21A, RDH2, RECQSIM, REV7, RGF6, RGXT3, RHA1B, RHL41,
RHS19, RIN1, RIN3, RL5, RLK902, RLM3, RLP45, RNL, ROPGEF10, ROT4, RP2, RPL12-B, RPL15, RPN12a, RPP4, RPS2, RPT5A, RR19, RRS1, RS2Z33, RTFL14, RTFL3, RTFL6, SARA1A, SAUR27,
SAUR28, SBH1, SC3, SCAR4, SCL33, scpl10, SCPL15, scpl23, scpl4, SDE5, SDH5, SDN3, SEC1A, SEC5B, SEN1, SERAT3;2, SETH3, SFC, SGR5, SHD, SLAH3, SLOMO, SLY1, SMO1-1, SNAP33,
SNC1, SNL4, SNM1, SPI, SR1, SR34, SRR1, SRS, SRS7, SUC6, SULA, SULTR3;1, SWEET13, SYN4, SYP124, SYP132, SYTC, TAF7, TAP38, TBL28, TBL7, TET7, TGA6, TGG1, THO5,
TIC55-II, TIM, TIM8, TLP6, TPP, TRFL10, TRIP-1, TRM20, TRM3, TROL, TRX z, TTL2, TUA3, Tudor1, U5.5, UBC23, UBC27, UBP12, UBP18, UBP1A, UGD1, UGT71C5, UGT74F2, UGT76C2, UGT84A3,
UKL3, UKL5, UMAMIT30, UMAMIT33, UREG, UVR3, VAMP724, VDAC1, VHA-A2, VHA-A3, VND1, VND7, VPS26A, VPS60.1, VSR1, WDR5a, WIP3, WIP5, WLIM2a, WOX8, WRI4, WRKY12, WRKY25, WRKY34, WRKY36,
WRKY57, XLG3, XTH28, YSL3, YUC10, ZAR1, ZFP6
